Organism: Homo sapiens
Source: Harmonizome dataset COSMIC Cell Line Gene CNV Profiles
Set type: cell line
Association: gene-cell line associations by copy number variation of gene across cell lines
Measurement: copy number variation by microarray

Low copy number (7):
USP17L2, USP17L7, LINC00221, TRA, TRAC, TRDC, CES1P1

Gene list: HAL-01
A immortal human blood cell line cell that has the characteristics: Acute lymphatic leukemia (Cell Line Ontology, CLO_0050976)
